Organism: Drosophila melanogaster
Source: FlyBase phenotype annotations (phenotypic class, or the anatomical structure affected)

Genes whose perturbation gives this phenotype (1):
- kug (kugelei): kug<N103-2> PMID:39055932

Phenotype: adult olfactory receptor neuron Ir92a
Adult olfactory receptor neuron that expresses the Ionotropic receptor (Ir) 92a and the co-receptors Ir25a and Ir76b (Benton et al., 2025). Its axon innervates antennal lobe glomerulus VM1, bilaterally, fasciculating with the antennal lobe commissure (Silbering et al., 2011; Kaur et al., 2019). Its dendrite transduces signals from antennal coeloconic sensillum ac1 (Benton et al., 2009) and it responds to ammonia (Min et al., 2013). It develops from an Nba precursor (Benton et al., 2025). There are approximately 15 of these cells on each side (Grabe et al., 2016).
Identifier: FBbt:00110012
Synonyms: adult olfactory receptor neuron Ir76b/92a; ionotropic receptor neuron Ir92a; Ir92a ac1; ORN (VM1); ORN ac1B; ORN ac1X
Parent terms: is a antennal olfactory receptor neuron of coeloconic sensillum; is a bilateral antennal lobe receptor neuron
